# ZNF599 (zinc finger protein 599)

Organism: Homo sapiens
Source: ChEA3 tissue library, upper GI
Content: genes co-expressed with the factor in samples of this tissue

Co-expressed genes (300):
AC092638.2, RP11-560B16.5, OR5T3, FDX1P1, FAM185BP, OR2AL1P, MNX1, MTAPP1, RP11-401E5.2, LRRC37A9P, ADM5, AK8, RPL9P3, MYCBP, ZNF165, POLR2L, SINHCAFP1, NUDT22, RP11-288G3.3, NAT2, RPS3AP12, RPS20P4, PTTG2, TCEA3, TMCC1,
BTG3P1, TCP11, RPS10P20, SLC25A16, RP11-454H13.1, C2orf66, FBXO4, AC006539.2, ZBED11, MYB, RYK, RP11-538P18.1, RP11-420H19.3, RFESD, OFCC1, DCDC2, MAP6D1, C11orf65, TNNT3, CFAP144P1, PLCH1, RPS20P24, RPL7P33, CYP17A1, UBXN2A,
PPIAL4A, RP11-241F15.10, PLAC8, AC012671.2, POTEB3, RP11-404O13.4, KCNC1, INVS, ALG5, GOLGA6A, ZSCAN18, ATP5IF1, RP3-347M6.1, RLN2, NMU, RP5-864K19.6, ZNF563, H2BC16P, RP11-306I1.1, RPL18AP3, FAM153A, FCRL1, RPS3AP22, ZCRB1, POTEI,
NIPSNAP3B, VEGFC, FUT1, RPS26P15, CERT1, FOXN4, AC107081.1, AC010677.5, SPMIP6, PIERCE2, TBR1, C11orf98, APRT, FUNDC1, ZSCAN1, FAM78B, IFT70A, LAMTOR2, CRYBB3, RPS4XP23, BEND4, BUD31, FOXJ1, RP11-365H23.1, IKZF4,
ZNF334, WNT2, RP11-330L19.1, AC097523.1, PRSS54, S100P, DHRS2, PPIAL4F, RNF121, NDUFB3, ZNF85, FAM238B, KIAA0319L, RPS26, PSMG1, CMPK2, SOX1, PEMT, NUP58, ARV1, PIGHP1, IL27, AL136097.1, PRAP1, CRIP1,
CACNA2D3, IKBKE, PGBD1, SNX24, MNMIP1, CAPN12, CHID1, ATP6AP1, IGFL1, CYB5A, SUPV3L1, SCFD2, RPSAP12, DEGS2, AC127070.1, MRPL34, FOXA1, RP11-468E2.2, RP13-235E23.1, PBDC1, AC008264.4, B3GAT3, LRRC27, CHKB, SHTN1,
AP000275.65, GUCY2F, LOC102724594, FILIP1, TMCO1, CA11, CFAP161, AC018892.9, CTD-2666L21.1, ZNF792, ATP13A5, HINFP, RP11-336N8.3, UPK3BL1, CCDC200, UPK2, RP11-64K7.1, MTCO3P21, AC016712.1, HAUS7, TMSB4X, BACC1, ADAMTSL2, FAM120B, CTB-60B18.22,
PRPF18, C22orf15, SLC26A8, RPL38, DGCR6, C19orf33, RP11-359H18.2, RP11-713C19.2, RP11-115N12.1, RP11-1396O13.1, PPFIA3, FBXW9, CTC-308K20.4, RPL35P5, SPMIP4, DBI, RPL5P31, C19orf25, OR8S1, EID2, C16orf86, CYP2W1, ECI1, TEKT3, HNRNPA1L2,
HRH4, RPL23AP57, ARHGAP30, AC018463.5, TECRP1, CD83, CTD-3193K9.1, JRKL, ABCC2, IFT20, SYP, TMEM80, MFSD2B, RNF215, TMEM37, CA8, SETD9, TNFRSF25, RPS7P1, RP11-366M4.2, TMEM161A, RP3-455J7.3, TMBIM4, MRPS18B, UNC93B6,
HLA-H, ZFHX2, ZNF791, WSB1, RPL7P37, MOB4, RGS7, SLC35E2B, C2orf92, GAPDHP74, FAM174C, RP11-640N20.6, MEF2B, FGD1, MRPS28, CSNK2B, DALRD3, CATSPER2P1, ANKRD26P1, LRRC37A7P, ICAM3, UNC5C, UMAD1, SMG1P2, PIK3C3,
PPP1R15A, ABHD14A-ACY1, ZPLD1, PRDX4, SUMO3, SKIC8, ZNF300P1, AC073072.7, BMP8B, REC8, NPRL2, IRAG2, ELF2, CKB, SPAG1, SERPINI2, RP11-25I15.1, ZNF688, FBXO42, TMEM89, FOXP3, ABCA13, HDAC10, PPP5C, CLDN10,
PCDHGB9P, TECR, DPP10, PRAMEF14, ST3GAL5, SULT1A4, TATDN1, CASS4, PNMA8A, PTGR1, MTDH, CFAP144, RP1L1, MIF, HSD17B8, TMEM38B, ELP6, TRIM37, CEACAM6, AC011380.8, PRPF38B, FGFR3, GNG5, ACTR6, PAIP2B
